# RNA localization

Organism: Mus musculus
Source: miEAA, miRPathDB GO Biological process mature

microRNAs (9):
mmu-miR-1a-3p, mmu-miR-3092-3p, mmu-miR-532-5p, mmu-miR-511-5p, mmu-miR-1946b, mmu-miR-16-5p, mmu-miR-206-3p, mmu-miR-3080-3p, mmu-miR-222-3p
